Executive Dysfunction
Homo sapiens, Harmonizome dataset DisGeNET Gene-Disease Associations

Link: https://www.disgenet.org/browser/0/1/0/C2748208
Set type: disease
Association: gene-disease associations curated from genetic association studies
Measurement: genetic association by data aggregation from genome-wide association and other genetic association studies

Genes (33):
ANKK1, APOE, ARSD, BDNF, CACNA1C, CHD2, CHD7, CHD8, COMT, CSF1R, CXCL8, DRD2, DRD4, EBPL, ELK3, FMR1, ICAM1, MCIDAS, NGF, PNN, PSEN2, SFXN1, SGCA, SLC6A3, SLC6A4,
SNCA, SPG11, SRPX, STH, TOR1A, TPSG1, XPR1, ZBP1
